PD085799
Homo sapiens, Probes & Drugs

Targets (4):
- EZH1 (enhancer of zeste 1 polycomb repressive complex 2 subunit): biochemical pActivity 5.68
- EZH2 (enhancer of zeste 2 polycomb repressive complex 2 subunit): cellular pActivity 6.86
- KMT2A (lysine methyltransferase 2A): biochemical pActivity 4.73
- SUV39H1 (SUV39H1 histone lysine methyltransferase): biochemical pActivity 5.02
